Organism: Gallus gallus
Source: miRDB v6.0
Method: targets predicted by MirTarget, scored from 50 to 100; a score above 80 is most likely real

Predicted targets, score 80 to 90 (4):
- LANCL1 (LanC like 1)
- OLAH (oleoyl-ACP hydrolase)
- LOC101747500 (granulocyte-macrophage colony-stimulating factor receptor subunit alpha-like)
- SLC6A1 (solute carrier family 6 member 1)

Predicted targets, score 90 to 100 (2):
ANP32B, PROS1

Transcript models since retired from RefSeq, score 80 or more (6):
- XM_015277735
- XM_015281988
- XM_015276535
- XM_015302604
- XM_015281989
- XM_015276536

microRNA: gga-miR-1754-5p
